Organism: Sus scrofa
Source: miEAA, miRBase Pubmed precursor

microRNAs (12):
- ssc-mir-7136
- ssc-mir-7138
- ssc-mir-7134
- ssc-mir-2320
- ssc-mir-7144
- ssc-mir-7142
- ssc-mir-7135
- ssc-mir-7139
- ssc-mir-7137
- ssc-mir-7143
- ssc-mir-7141
- ssc-mir-7140

microRNA set: 22953717
